Organism: Mus musculus
Source: CellMarker 2.0
Tissue: Skin
Condition: Melanoma

Marker genes (1):
- Cd86 (CD86 antigen): experiment (PMID 32194854)

Cell type: M1 macrophage, Skin, Melanoma
Cell Ontology: CL:0000863
Papers: Targeting CAMKII to reprogram tumor-associated macrophages and inhibit tumor cells for cancer immunotherapy with an injectable hybrid peptide hydrogel. Theranostics 2020 (PMID 32194854)
